Organism: Rattus norvegicus
Source: Rat Genome Database, Mammalian Phenotype annotations

Genes whose perturbation gives this phenotype (1):
- Alms1 (ALMS1, centrosome and basal body associated protein): PMID:30385718

Phenotype: increased urine sodium level
higher than normal amount of sodium in the urine
Identifier: MP:0006316
Synonyms: increased sodium excretion; natriuresis
Parent terms: is a abnormal urine sodium level
